Gene list: osteoblast
Species: Homo sapiens
Database: Harmonizome dataset TISSUES Text-mining Tissue Protein Expression Evidence Scores
Description: A cell from which bone develops; a bone-forming cell. (BRENDA Tissue and Enzyme Source Ontology, BTO_0001593)
Set type: tissue
Association: protein-tissue associations from automated text-mining of biomedical literature
Measurement: association by text-mining

Genes (833):
BGLAP, ALPL, ALPG, ALPP, RUNX2, PTH, BMP2, TNFRSF11B, SPP1, SP7, IBSP, SOST, TNFSF11, PTHLH, ACP3, SPARC, TGFB1, IGF1, COL1A1, DKK1, BMP7, CTSK, DLX5, BMP4, COL1A2,
LRP5, VDR, MSX2, PHEX, IL6, FGF23, FN1, MMP13, CALCA, NOG, BMP6, FGF2, NFATC1, PTH1R, MEPE, ESR1, FOS, CD44, WNT3A, ATF4, PPARG, TNF, BMP3, IHH, JUN,
CD34, IGFBP5, SOX9, MGP, PSMC6, IL1B, SEBOX, GJA1, CALCR, PTGS2, THY1, VCL, LEP, AKT1, NELL1, SMAD5, ZNF384, CASR, OGN, DCN, BGN, FGFR2, CDH11, LRP6, FGF1,
TNFRSF11A, CXCL12, IGFBP3, MAPK14, INS, SMURF1, ACAN, MMP1, WNT10B, IL11, IFITM5, ENPP1, MCAM, VEGFA, IL1A, SFRP1, MMP2, BMPR2, MMP9, BMP1, ESR2, IGFBP4, SRC, COL2A1, POSTN,
TGFB2, FOSL1, WNT5A, GPNMB, OMD, TXLNG, NFAT5, CYP27B1, CREB1, CASP3, DSPP, KL, OSM, PDGFB, GDF2, NOTCH1, SMAD4, CDH2, FGFR1, AR, BMPR1A, IGFBP6, CCN2, MAPK8, HNF4A,
COL10A1, TWIST1, FGFR3, CEMP1, EFNB2, TIMP1, ID1, EPHB4, MYOD1, TGFB3, SATB2, KLF10, TMEM119, SMAD6, MGAM, PSMA7, DCSTAMP, AXIN2, CCN1, NACA3P, LOX, CSF1R, PTGER4, WWTR1, ITGB1,
SMAD2, CEBPD, SMAD9, BAX, FRZB, PCNA, ALB, PTN, HBA2, HBA1, CSF1, DKK2, NANOG, BMP5, SFRP2, IGFBP2, CFD, CCND1, CLEC2D, TWIST2, MMP3, LEF1, CSF2, ANGPT1, EMC3,
SLA2, DLX3, OSCAR, NR3C1, AHSG, AMELY, GPRC6A, WNT7B, MAPK3, LPL, JAG1, AMELX, SOX2, NES, GSK3B, HACD1, TP53, NACA, CEBPZ, TGM2, GJC1, KLK3, IGF2, H4C13, H4C16,
PLAU, TIMP2, H4C9, H4C11, H4C8, H4C12, H4C4, H4C3, H4C2, H4C15, H4C1, H4C5, H4C6, H4C14, MMP14, PLG, FOSB, HEY1, SHH, FABP4, DNAH8, TERT, MECOM, SFRP4, CCL2,
FMOD, EGR1, WIF1, CLEC4D, INSR, P2RX7, CLCN7, ADCY2, TSPO, AMBN, ANXA5, CCL3, GLI1, TNC, ACVR1, IGFBP1, NPNT, EDN1, KREMEN2, ATP6V0D2, SMAD3, SMAD7, LTF, JUND, LTBP1,
VCAM1, HEBP1, KNTC1, COL6A1, GDF5, WNT1, HIF1A, MSX1, RUNX1, STAT3, SDC2, GAPDH, EIF2AK3, CHRD, PTGS1, IAPP, FLT1, FOXO1, LDLR, CA2, CYP24A1, GHR, TNFSF10, PXN, TGFBR2,
FKBP11, GLB1, DMP1, ANXA2, IRS1, HDAC4, SLC20A2, RB1, GLI2, KDR, OSTN, SIRT1, FST, CCN4, ACVR2A, HIVEP3, CHD9, ADIG, P2RY2, GDF6, SLC20A1, MBTPS1, ANKH, FZD1, ICAM1,
HSD11B1, PTGES, TGFBR1, CREB3L1, NOS3, WWP1, LEPR, JUNB, GDF10, NPPC, RXYLT1, ACP5, CALM3, ESRRA, ASPN, CALM2, CALM1, MTOR, CCN3, IGF1R, PTCH1, CREB5, MYOG, COL11A2P1, CEBPB,
PHF20, WDR5, ACTB, PKIG, IGSF10, MATK, PROM1, CTNNB1, GDF7, SRPX2, ITGA5, ACTG1, DLX6, HDAC9, CDKN1A, NF1, ALCAM, DNTT, RALA, KAZALD1, EGFL6, NOTCH2NLA, ZFYVE16, COL11A2, TCF4,
ROR2, COL3A1, NOTCH2, HDAC3, MUL1, PLAA, ITGAM, SIRAL2, CSNK1A1L, THBS2, RAMP1, GC, ADM, STAT1, RPL13A, HSD11B2, WNT3, RUNX3, MATN2, GPR68, CA10, ANXA2R, NLK, LPAR4, PTPN3,
LRRC17, PANX3, CSN1S1, EBF2, SEMA3A, SETDB1, ELF4, S100G, SMO, B2M, RGS2, MIR17, ADAM12, KREMEN1, CASP8, TCIRG1, EXTL2, HTR1B, GHRL, FHL2, EDNRA, ADIPOR1, STC1, MET, GHSR,
OSMR, TRAM2, GIT1, SLC26A2, PTS, ITGB3, PDIA3, SOX5, CD68, SERPINH1, DLK1, VCAN, JAK2, PTGDS, MRC2, TRPV6, BMPR1B, EGFR, PLOD1, TRPV5, TLR4, ID2, SEMA4D, SOX6, PDE4A,
FGF18, TIMM10B, EMILIN3, MITF, PRELID3B, TRPM7, SLC6A6, NGFR, ZNF281, PLA2G1B, HOXC8, NPY, MEF2C, NPS, IL17A, TAFAZZIN, ENO2, PPIP5K1, PKD1, CTPS1, PAPPA, KNG1, NFATC2, PDLIM7, HYLS1,
FRS2, NFKBIA, XBP1, CALCRL, SLC23A2, PCOLCE, EBF1, SPP2, ZNF467, FASLG, IL34, BMP8A, GNAS, SH3BP2, PRRX1, CXCL8, LGALS1, ADAM19, PPARA, LIFR, KLF4, SLCO5A1, SDC1, SDC3, CD38,
RSPO2, MFAP2, SMURF2, TOB1, SLA, PTPN11, MMD, VWF, GFER, S100A4, CTSS, SQSTM1, LTA, PRKD1, RGN, PTPRD, DLL1, FBXL12, TSC22D3, SMUG1, PTK2B, LMNA, BTBD16, PTPN12, RNASEH2A,
ARID4A, ILK, HIVEP2, ITGB8, VIP, CTSC, MESD, ITGB6, FZD9, IL18, TNFRSF1B, MED20, GIPR, WNT11, USP6, EDDM3A, NRP1, VWC2L, CCL5, MDM2, FOXC2, NR1I2, RNF185, HMOX1, USHBP1,
FBN1, FGF9, THPO, IRS2, PDPN, KAT2B, HELLS, LTBP3, TMEM14A, IL6R, ITGB7, GUSB, TFRC, PTEN, SVEP1, EFNB1, WNT5B, PDZRN3, ID3, COL24A1, NOX1, RXFP2, LTBP2, TRAF6, TYRO3,
CLEC3B, ARHGEF3, CDKN2A, TNFRSF1A, SRY, ETS1, HTRA1, KITLG, COLEC12, CAPNS1, CASP9, CCR1, AREG, WNT16, CXCL5, RFLNA, ATF6, BAMBI, ACVR1B, AXIN1, CAT, GGPS1, CXCL10, TM4SF20, TTC28,
MDK, GTF2B, ANO6, AGER, TMEM37, GPHA2, CTSZ, MED1, S100A6, CAV1, MIR4315-1, MIR4315-2, LECT2, NFIL3, BCL2L11, HOXA10, CFDP1, SOD2, H3-3B, H3-3A, YY1, HSPA4, GLI3, ALX4, TAB1,
PLEKHO1, PGF, HMGCR, FZD8, MAP2K3, TMT1A, ATP6V0A1, LDLRAD4, WASF2, DDR2, PLAT, MME, ALK, SHKBP1, ATP2B1, CD63, SLC9B2, GAS6, TLR2, ITGA2, MMP10, GDF1, PLXND1, BAGE3, GREM1,
PLCL1, CREBBP, RNF31, FAM20C, SUPT3H, H3-7, CXCR4, THBS1, FGF4, TAC1, PGR, IL7, APOE, FGFR4, PRKN, GBA1, GNAQ, NOX4, RIC8B, TSHR, PLOD3, TIMP3, PRR16, MMP8, LOXL2,
IL33, PTGFRN, FZD5, ADAMTS4, ITGB4, CTF1, MIR31, IL1RN, OCSTAMP, ADAMTS1, EMP1, RETN, G6PD, RAC1, PPP1R12A, ID4, BCKDHA, DCAF13, NFATC3, SBDS, DDIT4, SCUBE3, RBPJ, AKT2, ADAM9,
SERPINE1, FOXC1, NGF, MAZ, RSPO1, CDC42, PMF1, TGFBI, CDK4, LCK, ITGBL1, TNFRSF12A, TRPV4, CDH4, CSNK2A1, ZBTB16, ANGPTL4, MAPK9, PLOD2, LUM, TF, GALNT3, S1PR2, RPS19BP1, RAC3,
H2AC6, GRIN2D, CTSD, RXRA, WNT9A, SDC4, KCNMA1, MIR22, HHIPL2, SLC22A8, MNX1, INSL3, TNMD, NME1-NME2, IL4, GNA11, CDH5, HDAC1, STUB1, COL15A1, CTHRC1, PTPRC, PROS1, TCF7, ODC1,
MOSPD1, CBL, NHERF1, SMARCA4, SNX9, PRDX5, GSN, NDST3, TWSG1, TYRP1, SOX4, CXCL13, KIF3A, NPR2, OSR2, CCN5, FLNA, VKORC1L1, SLC45A2, CTSB, DOK1, ZBTB2, CSK, NCAM1, NUFIP1,
DDIT3, CRP, LIMK2, CD80, WLS, DECR1, FLT3, PPA1, EPHA2, PTPRZ1, BCL2, CNMD, CDK1, PARP1, IRX5, PDE7B, IRX1, RBM3, PDE1C, PDE7A, ITGA1, PDE1A, HARS1, BRMS1, BRMS1L,
DEFB103A, UBE3A, HOXD11, HMMR, PDE3A, PDE4B, DEFB103B, SLC40A1, EZH2, DACH1, HAS2, MAP1LC3B, ERN1, HAS1, HYAL3, EIF5B, ITGAV, ATIC, HYAL4, CAPG, PLXDC1, DDR1, NPFFR2, SLC2A1, QRFPR,
HAMP, PHLDA2, DIO2, CHAD, DEFB4A, ERAS, DSTN, GPX3, TMBIM6, SULT1A3, GPER1, CCL13, SELENOS, MAP9, HYAL1, SQLE, HOPX, NLRP12, HYAL2, SEPTIN4, HYOU1, MATN1, ALDOA, BOC, ADORA3,
LYVE1, PLS1, DUSP6, GALR1, HAS3, SPAM1, EMD, SULT1A4
